# NALM-6

Organism: Homo sapiens
Source: Harmonizome dataset Sanger Dependency Map Cancer Cell Line Proteomics
Set type: cell line
Association: gene-cell line associations by differential expression of genes across cell lines
Measurement: protein expression by mass spectrometry

cell line derived from B-Lymphoblastic Leukemia Tumour (Cell Model Passports, SIDM00429)

Higher abundance (99):
- ABI1 (abl interactor 1)
- ACTR5 (actin related protein 5)
- ANAPC16 (anaphase promoting complex subunit 16)
- APOL4 (apolipoprotein L4)
- AQR (aquarius intron-binding spliceosomal factor)
- BCL11A (BCL11 transcription factor A)
- C12orf43 (chromosome 12 open reading frame 43)
- CACTIN (cactin, spliceosome C complex subunit)
- CALHM2 (calcium homeostasis modulator family member 2)
- CBFB (core-binding factor subunit beta)
- CCNT1 (cyclin T1)
- CCS (copper chaperone for superoxide dismutase)
- CNOT10 (CCR4-NOT transcription complex subunit 10)
- CNPY3 (canopy FGF signaling regulator 3)
- CTCF (CCCTC-binding factor)
- DOK3 (docking protein 3)
- DVL2 (dishevelled segment polarity protein 2)
- EEF1A2 (eukaryotic translation elongation factor 1 alpha 2)
- ELF1 (E74 like ETS transcription factor 1)
- EMC3 (ER membrane protein complex subunit 3)
- EPCAM (epithelial cell adhesion molecule)
- GATAD2B (GATA zinc finger domain containing 2B)
- GBE1 (1,4-alpha-glucan branching enzyme 1)
- GGA3 (golgi associated, gamma adaptin ear containing, ARF binding protein 3)
- GINS2 (GINS complex subunit 2)
- GINS3 (GINS complex subunit 3)
- GINS4 (GINS complex subunit 4)
- GLRX (glutaredoxin)
- GOLGA7 (golgin A7)
- GPATCH3 (G-patch domain containing 3)
- GTF2B (general transcription factor IIB)
- HCFC1 (host cell factor C1)
- HDDC2 (HD domain containing 2)
- HIRIP3 (HIRA interacting protein 3)
- HK2 (hexokinase 2)
- HMBOX1 (homeobox containing 1)
- HSP90AA4P (heat shock protein 90 alpha family class A member 4, pseudogene)
- IKBKG (inhibitor of nuclear factor kappa B kinase regulatory subunit gamma)
- IRAK2 (interleukin 1 receptor associated kinase 2)
- IREB2 (iron responsive element binding protein 2)
- ISG20L2 (interferon stimulated exonuclease gene 20 like 2)
- ITGA1 (integrin subunit alpha 1)
- KCTD5 (potassium channel tetramerization domain containing 5)
- KLF16 (KLF transcription factor 16)
- KRABD3 (KRAB domain containing 3)
- MED30 (mediator complex subunit 30)
- MME (membrane metalloendopeptidase)
- MPP1 (MAGUK p55 scaffold protein 1)
- MSTO1 (misato mitochondrial distribution and morphology regulator 1)
- MTND2P3 (MT-ND2 pseudogene 3)
- MYO18A (myosin XVIIIA)
- NAA40 (N-alpha-acetyltransferase 40, NatD catalytic subunit)
- NDUFB6 (NADH:ubiquinone oxidoreductase subunit B6)
- NFX1 (nuclear transcription factor, X-box binding 1)
- NOSIP (nitric oxide synthase interacting protein)
- PARG (poly(ADP-ribose) glycohydrolase)
- PCDHB4 (protocadherin beta 4)
- PCLO (piccolo presynaptic cytomatrix protein)
- PDLIM1 (PDZ and LIM domain 1)
- PIK3C3 (phosphatidylinositol 3-kinase catalytic subunit type 3)
- PIK3R1 (phosphoinositide-3-kinase regulatory subunit 1)
- PIPOX (pipecolic acid and sarcosine oxidase)
- POLG (DNA polymerase gamma, catalytic subunit)
- POLR2I (RNA polymerase II subunit I)
- PPIG (peptidylprolyl isomerase G)
- PPP1R18 (protein phosphatase 1 regulatory subunit 18)
- PRR3 (proline rich 3)
- PTER (phosphotriesterase related)
- PTMA (prothymosin alpha)
- RB1 (RB transcriptional corepressor 1)
- RBMX2 (RNA binding motif protein X-linked 2)
- RNASEH2A (ribonuclease H2 subunit A)
- RNASEH2C (ribonuclease H2 subunit C)
- RPP25L (ribonuclease P/MRP subunit p25 like)
- RUNX1 (RUNX family transcription factor 1)
- SASS6 (SAS-6 centriolar assembly protein)
- SCOC (short coiled-coil protein)
- SMAD1 (SMAD family member 1)
- SMC1B (structural maintenance of chromosomes 1B)
- SNX9 (sorting nexin 9)
- SRSF3 (serine and arginine rich splicing factor 3)
- STK38 (serine/threonine kinase 38)
- TAF5 (TATA-box binding protein associated factor 5)
- TERF2IP (TERF2 interacting protein)
- THUMPD1 (THUMP domain 1 NAT10 acetyltransferase adaptor)
- TOP2B (DNA topoisomerase II beta)
- TRAPPC6B (trafficking protein particle complex subunit 6B)
- UBAC1 (UBA domain containing 1)
- UCP1 (uncoupling protein 1)
- UHRF1 (ubiquitin like with PHD and ring finger domains 1)
- USF1 (upstream transcription factor 1)
- VPS11 (VPS11 core subunit of CORVET and HOPS complexes)
- WASH6P (WASP family homolog 6, pseudogene)
- WIPF1 (WAS/WASL interacting protein family member 1)
- ZHX2 (zinc fingers and homeoboxes 2)
- ZMYM4 (zinc finger MYM-type containing 4)
- ZNF292 (zinc finger protein 292)
- ZNF428 (zinc finger protein 428)
- ZNF608 (zinc finger protein 608)

Lower abundance (98):
ACOT8 ACOT9 ALPI APMAP ARMC10 ATP1A1 ATP7A BCAP31 BEND3 BTN3A3 CAPN2 CBX1 CD151 CDS1 CIP2A COX4I1 CRAT CTPS2 DERL1 DHRS7 EIF1B EMC2 ERCC5 ERGIC3 FAM193B
FAM3C FMNL3 FNBP1L H2AC3P HEBP2 HEXA HYI IAH1 IDH3G IGHD IGHVII-60-1 IRS1 KDM1B LAMTOR4 LMCD1 LOC102724978 LOC105374084 LOC105377427 LOC440792 MAPK13 MBOAT7 MDH2 MND1 MRPL2 MRPL23
MRPL33 MRPL41 MRPL44 MRPL47 MRPL48 MRPL49 MRPL53 MRPL9 MRPS33 MRPS7 MYO1G MYPN NDUFS7 NSUN4 NUDT19 P4HB PDHX PDK3 PON2 PRDX5 PYCR2 RAB14 RAB15 RAB1A RAB2A
RBM47 RTN3 SEC61G SERPINB1 SF3B5 SIL1 SKA2 SORT1 SRPRB STAM STARD9 SUPT4H1 TIMM21 TLE3 TMX2 TP53BP2 TRIM2 TXNRD2 UBE2G2 UQCC1 UQCRQ XXYLT1 ZNRF1

Link: https://cellmodelpassports.sanger.ac.uk/passports/SIDM00429
